synaptic vesicle exocytosis
Homo sapiens, Harmonizome dataset GO Biological Process Annotations 2015

Fusion of intracellular membrane-bounded vesicles with the pre-synaptic membrane of the neuronal cell resulting in release of neurotransmitter into the synaptic cleft. (Gene Ontology, GO_0016079)

Link: http://amigo.geneontology.org/amigo/term/GO:0016079
Set type: biological process

Genes (48):
CPLX2, P2RX7, SYTL1, RIMS1, RAB8A, C2CD4A, SYTL2, SYT10, OTOF, RAB3B, PCLO, RAB8B, DNAJC5, VAMP2, RAB3A, SYT8, DOC2A, RAB3C, C2CD4B, SYT2, SYTL3, SYT7, TC2N, CPLX1, SYT4,
SNAP25, SYT6, DOC2B, SYT14, SYT3, RPH3A, CPLX3, SNAPIN, SYT12, TRIM9, SYT16, RPH3AL, SYTL4, SYT9, RAB3D, SYT5, SYTL5, PIP5K1C, CDK5, SYT11, SYT13, SYT1, SYT17
